Organism: Candida albicans SC5314
Source: Gene Ontology annotations
Aspect: cellular component
Evidence codes: IBA biological aspect of ancestor

Genes annotated directly (3):
- MET18 (Met18p): part of, IBA
- NAR1 (Nar1p): part of, IBA
- CAALFM_C502730CA (iron-sulfur cluster assembly protein): part of, IBA

GO term: cytosolic [4Fe-4S] assembly targeting complex
A protein complex capable of condensing two 2Fe-2S clusters into one 4Fe-4S center in the cytoplasm and nucleus. In humans it consists of MMS19, CIAO1, CIAO2A/CIAO2B, CIAO3. MMS19, CIAO1 and CIAO2A/CIAO2B form a tight 'core' complex, whereas CIAO3 is an 'external' component of this complex.
Identifier: GO:0097361
Synonyms: CIA targeting complex
Parent terms: is a intracellular protein-containing complex; is a iron-sulfur cluster assembly complex
